# NONHSAG055289

Organism: Homo sapiens
Source: miEAA, NPInter precursor

microRNAs (2):
hsa-mir-148a, hsa-mir-148b
